GO term: negative regulation of telomere maintenance via telomerase
Species: Saccharomyces cerevisiae S288C
Database: Gene Ontology annotations
Description: Any process that stops, prevents, or reduces the frequency, rate or extent of the addition of telomeric repeats by telomerase.
Identifier: GO:0032211
Synonyms: down regulation of telomere maintenance via telomerase activity; down-regulation of telomere maintenance via telomerase activity; downregulation of telomere maintenance via telomerase activity
Parent terms: is a regulation of telomere maintenance via telomerase; is a negative regulation of telomere maintenance via telomere lengthening; is a negative regulation of DNA biosynthetic process
Regulates: negatively regulates telomere maintenance via telomerase
Aspect: biological process
Evidence codes: IDA direct assay; IEA electronic annotation; IGI genetic interaction; IMP mutant phenotype; IPI physical interaction

Genes annotated directly (4):
- PIF1 (DNA helicase PIF1): involved in, IDA PMID:16121131; IMP PMID:16121131; IEA
- PXR1 (telomerase inhibitor): involved in, IGI with EST2 PMID:14977919; IMP PMID:14977919; IPI with EST2 PMID:14977919
- STN1 (Stn1p): involved in, IGI with EST2 PMID:17947422; IGI with RAD52 PMID:17947422; IMP PMID:17947422
- TBF1 (Tbf1p): involved in, IGI with EST2 PMID:16467854
